# Glutamine iModulon

Organism: Escherichia coli K-12 MG1655
Source: iModulonDB, dataset precise1k
Method: independent component analysis of an RNA expression compendium
Expression variance explained: 0.51%

Member genes:
- gltJ (b0654): glutamate/aspartate ABC transporter membrane subunit GltJ [Inorganic ion transport and metabolism]
- glnQ (b0809): L-glutamine ABC transporter ATP binding subunit [Amino acid transport and metabolism]
- glnP (b0810): L-glutamine ABC transporter membrane subunit [Inorganic ion transport and metabolism]
- glnH (b0811): L-glutamine ABC transporter periplasmic binding protein [Amino acid transport and metabolism]
- hisJ (b2309): histidine ABC transporter periplasmic binding protein [Amino acid transport and metabolism]
- argT (b2310): lysine/arginine/ornithine ABC transporter periplasmic binding protein [Amino acid transport and metabolism]
- asnA (b3744): asparagine synthetase A [Nucleotide transport and metabolism]
- glnL (b3869): sensory histidine kinase NtrB [Nucleotide transport and metabolism]
- glnA (b3870): glutamine synthetase [Nucleotide transport and metabolism]

Regulator: NtrC
Function: Glutamine transport and synthesis
Category: Uncharacterized
Overlap with the known regulon: precision 56%, recall 29%
